Organism: Arabidopsis thaliana
Source: Gene Ontology annotations
Aspect: cellular component
Evidence codes: HDA high-throughput direct assay; IBA biological aspect of ancestor; IDA direct assay; IEA electronic annotation

Genes annotated directly (25):
- ACHT4 (atypical CYS HIS rich thioredoxin 4): located in, IDA PMID:19109414
- AT1G33265 (Transmembrane proteins 14C): located in, IDA PMID:32019874; IEA
- AT1G55930 (CBS domain-containing protein / transporter associated domain-containing protein): located in, IDA PMID:35087208; IEA
- AT1G78620: located in, IDA PMID:26452599; IEA
- AT2G20920 (chaperone (DUF3353)): is active in, IBA
- AT2G38550 (Transmembrane proteins 14C): located in, IDA PMID:31198959; IDA PMID:32019874; IEA
- AT3G13070 (CBS domain-containing protein / transporter associated domain-containing protein): located in, IDA PMID:35087208; IEA
- AT4G13200 (uncharacterized protein): located in, HDA PMID:15322131
- AT4G31040 (CemA-like proton extrusion protein-like protein): is active in, IBA | located in, IDA PMID:31665522; IEA
- AT5G06130 (chaperone protein dnaJ-like protein): is active in, IBA | located in, IDA PMID:25675505; IEA
- ATS2 (Phospholipid/glycerol acyltransferase family protein): located in, IDA PMID:15169931; IEA
- CDC48 (cell division cycle 48): located in, IDA PMID:35417702; IEA
- CDF1: is active in, IBA
- CJD1: is active in, IBA | located in, IDA PMID:22028775
- FADA (fatty acid desaturase A): located in, IDA PMID:19682287; IEA
- FdC2 (2Fe-2S ferredoxin-like superfamily protein): is active in, IDA PMID:37427830
- FZL (FZO-like protein): is active in, IBA | located in, IDA PMID:16617119
- HCF107 (high chlorophyll fluorescent 107): located in, IDA PMID:15918885; IEA
- HCF173 (high chlorophyll fluorescence phenotype 173): located in, IDA PMID:17435084; IEA
- KEA1 (K+ efflux antiporter 1): located in, IDA PMID:24794527; IEA
- KEA2 (K+ efflux antiporter 2): located in, IDA PMID:24794527; IEA
- NDT1 (NAD+ transporter 1): located in, IDA PMID:19745225; IEA
- RBL10 (RHOMBOID-like protein 10): located in, IDA PMID:22416142; IEA
- RD20 (Caleosin-related family protein): located in, IDA PMID:19467604; IEA
- ZKT (protein containing PDZ domain, a K-box domain, and a TPR region): located in, IDA PMID:25587003; IEA

Genes annotated directly: located in, IEA (141):
- AAE14 (acyl-activating enzyme 14)
- ABA4 (abscisic acid (aba)-deficient 4)
- ABC4 (UbiA prenyltransferase family protein)
- ABCB26 (transporter associated with antigen processing protein 1)
- ABCB29 (ABC2 homolog 12)
- accD (acetyl-CoA carboxylase beta subunit)
- ADS1
- APE2 (Glucose-6-phosphate/phosphate translocator-like protein)
- AT1G02660 (alpha/beta-Hydrolases superfamily protein)
- AT1G04570 (Major facilitator superfamily protein)
- AT1G05030 (Major facilitator superfamily protein)
- AT1G27695 (glycine-rich protein)
- AT1G43920 (pseudo)
- AT1G54520 (myelin-associated oligodendrocyte basic protein)
- AT1G62190 (Kua-ubiquitin conjugating enzyme hybrid localization domain-containing protein)
- AT1G64150 (Uncharacterized protein family (UPF0016))
- AT1G67300 (Major facilitator superfamily protein)
- AT1G74130 (Rhomboid-related intramembrane serine protease family protein)
- AT1G74140 (Rhomboid-related intramembrane serine protease family protein)
- AT1G74470 (Pyridine nucleotide-disulfide oxidoreductase family protein)
- AT2G16800 (high-affinity nickel-transport family protein)
- AT2G21340 (MATE efflux family protein)
- AT2G22890 (Kua-ubiquitin conjugating enzyme hybrid localization domain-containing protein)
- AT2G25625 (histone deacetylase-like protein)
- AT2G32040 (Major facilitator superfamily protein)
- AT2G33280 (Major facilitator superfamily protein)
- AT2G38330 (MATE efflux family protein)
- AT2G40400 (DUF399 family protein, putative (DUF399 and DUF3411))
- AT3G02450 (cell division protein ftsH)
- AT3G02690 (nodulin MtN21 /EamA-like transporter family protein)
- AT3G08630 (alphavirus core family protein (DUF3411))
- AT3G08640 (alphavirus core family protein (DUF3411))
- AT3G15870 (Fatty acid desaturase family protein)
- AT3G27110 (Peptidase family M48 family protein)
- AT3G43520 (Transmembrane proteins 14C)
- AT3G51870 (Mitochondrial substrate carrier family protein)
- AT3G56140 (DUF399 family protein, putative (DUF399 and DUF3411))
- AT3G62590 (alpha/beta-Hydrolases superfamily protein)
- AT4G13590 (Uncharacterized protein family (UPF0016))
- AT4G35080 (high-affinity nickel-transport family protein)
- AT4G38380 (MATE efflux family protein)
- AT5G03900 (Iron-sulfur cluster biosynthesis family protein)
- AT5G05310 (TLC ATP/ADP transporter)
- AT5G12470 (UvrABC system C protein, putative (DUF3411))
- AT5G17630 (Nucleotide/sugar transporter family protein)
- AT5G24690 (plant/protein, putative (DUF3411))
- AT5G38510 (Rhomboid-related intramembrane serine protease family protein)
- AT5G59250 (Major facilitator superfamily protein)
- AT5G61670 (orange protein)
- AT5G66650 (calcium uniporter (DUF607))
- ATH13 (ABC2 homolog 13)
- ATI1 (mesoderm induction early response protein)
- ATNTT2 (TLC ATP/ADP transporter)
- BETA-OHASE 1 (beta-hydroxylase 1)
- BETA-OHASE 2 (beta-carotene hydroxylase 2)
- CAT6 (cationic amino acid transporter 6)
- CAT7 (cationic amino acid transporter 7)
- CAT9 (cationic amino acid transporter 9)
- CB5-A (cytochrome B5 isoform A)
- CDS4 (cytidinediphosphate diacylglycerol synthase 4)
- CDS5 (cytidinediphosphate diacylglycerol synthase 5)
- CH1 (Pheophorbide a oxygenase family protein with Rieske 2Fe-2S domain-containing protein)
- CHLM (magnesium-protoporphyrin IX methyltransferase)
- CHX23 (cation/H+ exchanger 23)
- CLPC1 (CLPC homologue 1)
- CLT1 (CRT (chloroquine-resistance transporter)-like transporter 1)
- CLT2 (CRT (chloroquine-resistance transporter)-like transporter 2)
- CLT3 (CRT (chloroquine-resistance transporter)-like transporter 3)
- CRTISO (carotenoid isomerase)
- CUE1 (Glucose-6-phosphate/phosphate translocator-like protein)
- CYP97B3 (cytochrome P450, family 97, subfamily B, polypeptide 3)
- EDS5 (MATE efflux family protein)
- EGY1 (Peptidase M50 family protein)
- EGY2 (ethylene-dependent gravitropism-deficient and yellow-green-like 2)
- EGY3 (ethylene-dependent gravitropism-deficient and yellow-green-like 3)
- EMB2083 (AAA-type ATPase family protein)
- emb2458 (FtsH extracellular protease family)
- FAD5 (fatty acid desaturase 5)
- FAD8 (fatty acid desaturase 8)
- FC1
- FC2
- FLU (Tetratricopeptide repeat (TPR)-like superfamily protein)
- FOLK (Phosphatidate cytidylyltransferase family protein)
- FOLT1 (folate transporter 1)
- FRO7 (ferric reduction oxidase 7)
- FSD1 (Fe superoxide dismutase 1)
- G4 (UbiA prenyltransferase family protein)
- GAPA (glyceraldehyde 3-phosphate dehydrogenase A subunit)
- GAPB (glyceraldehyde-3-phosphate dehydrogenase B subunit)
- GLR3.4 (glutamate receptor 3.4)
- GPT1 (glucose 6-phosphate/phosphate translocator 1)
- GPT2 (glucose-6-phosphate/phosphate translocator 2)
- GUN4 (protein GENOMES UNCOUPLED 4)
- GUN5
- HEMA1 (Glutamyl-tRNA reductase family protein)
- HPT1 (homogentisate phytyltransferase 1)
- HSP93-III (Clp ATPase)
- HST
- KEA3 (K+ efflux antiporter 3)
- LCD1 (reticulata-like protein, putative (DUF3411))
- LPA2 (low psii accumulation2)
- LPP3 (lipid phosphate phosphatase 3)
- LrgB (uncharacterized protein)
- LUT2 (Lycopene beta/epsilon cyclase protein)
- MGD1 (monogalactosyl diacylglycerol synthase 1)
- MGD2 (monogalactosyldiacylglycerol synthase 2)
- MGDC (monogalactosyldiacylglycerol synthase type C)
- MGT10 (magnesium (Mg) transporter 10)
- MSL2 (MSCS-like 2)
- MSL3 (MSCS-like 3)
- NCS1 (permease, cytosine/purines, uracil, thiamine, allantoin family protein)
- NHD1 (sodium:hydrogen antiporter 1)
- NTT1 (nucleotide transporter 1)
- PAA1
- PGP1 (phosphatidylglycerolphosphate synthase 1)
- PHT4;2 (phosphate transporter 4;2)
- PHT4;3 (phosphate transporter 4;3)
- PHT4;5 (phosphate transporter 4;5)
- PHYLLO (2-oxoglutarate decarboxylase/hydro-lyase/magnesium ion-binding protein)
- PnsB5 (NAD(P)H dehydrogenase 18)
- POR C (protochlorophyllide oxidoreductase C)
- PPT2 (phosphoenolpyruvate (pep)/phosphate translocator 2)
- PSAG (photosystem I subunit G)
- PSAL (photosystem I subunit l)
- PSY (PHYTOENE SYNTHASE)
- RBCS1A (ribulose bisphosphate carboxylase small chain 1A)
- RER1 (reticulata-related 1)
- RUS1 (root UVB sensitive-like protein (Protein of unknown function, DUF647))
- SAMC1 (S-adenosylmethionine carrier 1)
- SAMC2 (S-adenosylmethionine carrier 2)
- SCY2 (SecY protein transport family protein)
- SECA2 (Preprotein translocase SecA family protein)
- SGB1 (Major facilitator superfamily protein)
- SPD1 (P-loop containing nucleoside triphosphate hydrolases superfamily protein)
- SQD2 (sulfoquinovosyldiacylglycerol 2)
- SULTR4;1 (sulfate transporter 4.1)
- TAG1
- TIL (temperature-induced lipocalin)
- TSPO
- VTE5 (phytol kinase 1 VTE5)
- Z-ISO (15-cis-zeta-carotene isomerase)

Further genes annotated to more specific terms (142):
ABCI10, ABCI11, ABCI14, ABCI15, ACA1, ACD1, ACD1-LIKE, AKR2, AKR2B, ANTR2, APG1, ARASP, ARC3, ARC5, ARC6, AT1G04945, AT1G05140, AT1G08530, AT1G20816, AT1G42960, AT1G45170, AT1G50740, AT1G70480, AT1G76405, AT1G78560,
AT2G17695, AT2G26240, AT2G29070, AT2G43630, AT2G47970, AT3G09860, AT3G11070, AT3G20510, AT3G44160, AT3G48620, AT3G49560, AT3G51140, AT3G52230, AT3G57280, AT3G57990, AT3G60590, AT3G61870, AT4G12490, AT4G13010, AT4G15810, AT4G26670, AT4G32250, AT4G38930, AT5G01590, AT5G05520,
AT5G09995, AT5G13720, AT5G19500, AT5G24650, AT5G42960, AT5G62720, ATOEP16-2, ATOEP16-4, AZI1, CAC3, cemA, CHUP1, COR314-TM2, COR413IM1, CRD1, CRL, DAL1, DGD1, DGD2, DiT1, DIT2.1, DiT2.2, EARLI1, emb1211, emb2410,
EMB269, EMB3144, FAD6, FAD7, FTSH12, FtsHi1, GA3, HMA1, LPPepsilon1, LPPepsilon2, LPPgamma, MCD1, MDH, Mfl1, MIND, MINE1, NPL41, OEP16-1, OEP16-3, OEP37, OEP6, OEP7, OEP80, PAP2, PAP9,
PARC6, PBRP, PDE320, PDV1, PDV2, PGLCT, PHT2;1, PORB, PSB29, PTAC4, PTM, RBL15, RCP1, SFR2, SHS1, SPL2, SULA, TIC110, Tic20-I, Tic20-II, Tic20-IV, Tic20-V, TIC21, Tic32-IVa, TIC40,
TIC55-II, Tic62, TOC120, TOC132, TOC159, TOC33, TOC34, TOC64-III, TOC75-I, TOC75-III, TOC75-IV, Toc90, TPR7, UFD1, VTE1, ycf1, ZCF61

GO term: chloroplast membrane
Either of the lipid bilayers that surround a chloroplast and form the chloroplast envelope.
Identifier: GO:0031969
Parent terms: is a plastid membrane; part of chloroplast envelope
Child terms with annotated genes: chloroplast inner membrane (104); chloroplast outer membrane (69)
